Organism: Xenopus laevis
Source: Gene Ontology annotations
Aspect: biological process
Evidence codes: ISS sequence or structural similarity

Genes annotated directly (1):
- notch1.S (notch 1 receptor S homeolog): acts upstream of or within, ISS

GO term: Notch signaling involved in heart development
The series of molecular signals initiated by binding of an extracellular ligand to a Notch receptor on the surface of the target cell and contributing to the progression of the heart over time.
Identifier: GO:0061314
Synonyms: Notch signalling involved in heart development
Parent terms: is a Notch signaling pathway; is a cell surface receptor signaling pathway involved in heart development
